Set: CANCER
Species: Homo sapiens
Database: Enrichr library GWAS Catalog 2025
Set type: genes mapped to variants associated with a trait
Resource: https://www.ebi.ac.uk/gwas

Genes (25):
BABAM1, CDKN2B, RALY, SH2B3, ZNF652, TRPV5, TRPV6, FRY, TMX1, CNIH3, PTGDR, BRCA2, HNF1B, GLYR1, MTX1, PRSS1, EPHB6, TP53, PHB1, HLA-C, PIP, RCAN1, KCNH1, KCNE2, PPL
